# PSB 1115

Organism: Homo sapiens
Source: Probes & Drugs

Targets (16):
- ADORA1 (adenosine A1 receptor): antagonist; biochemical pActivity 5.0; cellular pActivity 6.23
- ADORA2A (adenosine A2a receptor): antagonist; biochemical pActivity 4.62; cellular pActivity 5.42
- ADORA2B (adenosine A2b receptor): biochemical pActivity 4.62
- ADORA3 (adenosine A3 receptor): antagonist; biochemical pActivity 5.0
- ALDH1A1 (aldehyde dehydrogenase 1 family member A1): biochemical pActivity 6.1
- ALOX15 (arachidonate 15-lipoxygenase): biochemical pActivity 4.7
- CYP2C19 (cytochrome P450 family 2 subfamily C member 19): biochemical pActivity 5.1
- CYP2D6 (cytochrome P450 family 2 subfamily D member 6 (gene/pseudogene)): biochemical pActivity 5.1
- GLA (galactosidase alpha): biochemical pActivity 4.55
- HPGD (15-hydroxyprostaglandin dehydrogenase): biochemical pActivity 4.9
- HSD17B10 (hydroxysteroid 17-beta dehydrogenase 10): biochemical pActivity 5.65
- IMPA1 (inositol monophosphatase 1): biochemical pActivity 4.72
- KDM4E (lysine demethylase 4E): biochemical pActivity 5.55
- KMT2A (lysine methyltransferase 2A): biochemical pActivity 4.55
- MEN1 (menin 1): biochemical pActivity 4.55
- TSHR (thyroid stimulating hormone receptor): biochemical pActivity 4.4
